microRNA set: GO0042531 positive regulation of tyrosine phosphorylation of stat protein
Species: Homo sapiens
Database: miEAA, miRWalk GO mature

microRNAs (6):
- hsa-miR-125a-5p
- hsa-miR-150-5p
- hsa-miR-222-3p
- hsa-miR-335-5p
- hsa-miR-484
- hsa-miR-98-5p
